GPI anchor phospholipase D activity
Mus musculus, Gene Ontology annotations

Catalysis of the reaction: glycoprotein phosphatidylinositol + H2O = phosphatidate + glycoprotein inositol, by cleavage of the second phosphodiester bond between the phosphate and phospholipid.

Identifier: GO:0004621
Synonyms: glycoprotein-phosphatidylinositol phosphatidohydrolase activity; glycosylphosphatidyl inositol-anchor protein phospholipase D activity; GPI-PLD activity
Parent terms: is a D-type glycerophospholipase activity
Aspect: molecular function
Evidence codes: IBA biological aspect of ancestor; IDA direct assay; IEA electronic annotation; ISO sequence orthology

Genes annotated directly (1):
- Gpld1 (glycosylphosphatidylinositol specific phospholipase D1): enables, IDA PMID:15946906; IDA PMID:17720976; IDA PMID:9716655; IEA; 2 more
